# thyroid hormone transport (GO:0070327)

Organism: Homo sapiens
Source: miEAA, GO Annotations indirect mature

microRNAs (326):
hsa-miR-1227-5p, hsa-miR-4723-5p, hsa-miR-5187-5p, hsa-miR-4476, hsa-miR-4302, hsa-miR-6785-5p, hsa-miR-4717-3p, hsa-miR-574-5p, hsa-miR-3612, hsa-miR-3154, hsa-miR-6794-5p, hsa-miR-181a-2-3p, hsa-miR-4697-3p, hsa-miR-4779, hsa-miR-4451, hsa-miR-6825-5p, hsa-miR-485-5p, hsa-miR-6877-5p, hsa-miR-631, hsa-miR-5700, hsa-miR-4285, hsa-miR-612, hsa-miR-6728-5p, hsa-miR-7106-5p, hsa-miR-3166,
hsa-miR-30e-5p, hsa-miR-769-5p, hsa-miR-1281, hsa-miR-604, hsa-miR-4697-5p, hsa-miR-3189-3p, hsa-miR-6780a-5p, hsa-miR-3158-5p, hsa-miR-6854-5p, hsa-miR-6762-3p, hsa-miR-1825, hsa-miR-6499-3p, hsa-miR-590-3p, hsa-miR-2115-3p, hsa-miR-3136-3p, hsa-miR-185-3p, hsa-miR-5000-3p, hsa-miR-6781-5p, hsa-miR-4443, hsa-miR-624-3p, hsa-miR-214-3p, hsa-miR-6890-3p, hsa-miR-145-5p, hsa-miR-6876-5p, hsa-miR-16-5p,
hsa-miR-7151-3p, hsa-miR-6832-5p, hsa-miR-4537, hsa-miR-6829-5p, hsa-miR-22-3p, hsa-miR-6875-5p, hsa-miR-6834-5p, hsa-miR-7-5p, hsa-miR-7160-3p, hsa-miR-5008-5p, hsa-miR-1539, hsa-miR-6758-3p, hsa-miR-598-3p, hsa-miR-7847-3p, hsa-miR-132-5p, hsa-miR-4704-3p, hsa-miR-149-3p, hsa-miR-625-5p, hsa-miR-4428, hsa-miR-4438, hsa-miR-3192-5p, hsa-miR-26b-5p, hsa-miR-3187-3p, hsa-miR-6836-3p, hsa-miR-6720-3p,
hsa-miR-3664-3p, hsa-miR-1273h-3p, hsa-miR-499b-5p, hsa-miR-650, hsa-miR-765, hsa-miR-6891-5p, hsa-miR-6807-5p, hsa-miR-28-5p, hsa-miR-548ba, hsa-miR-4747-5p, hsa-miR-29b-2-5p, hsa-miR-30d-5p, hsa-miR-6787-5p, hsa-miR-3689d, hsa-miR-8052, hsa-miR-4745-5p, hsa-miR-195-5p, hsa-miR-6777-5p, hsa-miR-5703, hsa-miR-4701-5p, hsa-miR-24-1-5p, hsa-miR-4260, hsa-miR-122-5p, hsa-miR-6731-5p, hsa-miR-1250-3p,
hsa-miR-6786-3p, hsa-miR-4700-3p, hsa-miR-6829-3p, hsa-miR-184, hsa-miR-509-3-5p, hsa-miR-5189-5p, hsa-miR-6889-5p, hsa-miR-4690-5p, hsa-miR-4475, hsa-miR-9500, hsa-miR-7155-3p, hsa-miR-6846-3p, hsa-miR-10a-5p, hsa-miR-3611, hsa-miR-199a-5p, hsa-miR-647, hsa-miR-5195-5p, hsa-miR-551b-5p, hsa-miR-30a-5p, hsa-miR-6797-5p, hsa-miR-1255a, hsa-miR-513b-3p, hsa-miR-873-5p, hsa-miR-5584-5p, hsa-miR-3929,
hsa-miR-1224-3p, hsa-miR-4755-3p, hsa-miR-17-5p, hsa-miR-6882-3p, hsa-miR-942-3p, hsa-miR-6757-5p, hsa-miR-4478, hsa-miR-3196, hsa-miR-504-3p, hsa-miR-542-3p, hsa-miR-493-3p, hsa-miR-4441, hsa-miR-143-5p, hsa-miR-500b-3p, hsa-miR-3926, hsa-miR-5698, hsa-miR-4650-3p, hsa-miR-4418, hsa-miR-4435, hsa-miR-6085, hsa-miR-548ai, hsa-miR-3934-3p, hsa-miR-8085, hsa-miR-4650-5p, hsa-miR-1295a,
hsa-miR-3065-3p, hsa-miR-6851-5p, hsa-miR-4728-5p, hsa-miR-6515-5p, hsa-miR-4311, hsa-miR-6844, hsa-miR-126-3p, hsa-miR-3652, hsa-miR-24-2-5p, hsa-miR-191-5p, hsa-miR-6884-5p, hsa-miR-3179, hsa-miR-1226-5p, hsa-miR-30b-3p, hsa-miR-4267, hsa-miR-4531, hsa-miR-3202, hsa-miR-223-3p, hsa-miR-6853-5p, hsa-miR-3180, hsa-miR-3529-5p, hsa-miR-658, hsa-miR-626, hsa-miR-3187-5p, hsa-miR-3911,
hsa-miR-205-3p, hsa-miR-3180-3p, hsa-miR-193b-3p, hsa-miR-92a-3p, hsa-miR-1260a, hsa-miR-4725-3p, hsa-miR-532-3p, hsa-miR-6724-5p, hsa-miR-6883-5p, hsa-miR-4644, hsa-miR-4530, hsa-miR-4706, hsa-miR-4663, hsa-miR-4471, hsa-miR-4668-5p, hsa-miR-4515, hsa-miR-1292-5p, hsa-miR-3689c, hsa-miR-5693, hsa-miR-6127, hsa-miR-1273h-5p, hsa-miR-6504-3p, hsa-miR-3126-5p, hsa-miR-619-5p, hsa-miR-570-5p,
hsa-miR-4722-5p, hsa-miR-4264, hsa-miR-3148, hsa-miR-6506-5p, hsa-miR-199b-5p, hsa-miR-21-5p, hsa-miR-4306, hsa-miR-30c-5p, hsa-miR-4430, hsa-miR-3133, hsa-miR-4781-5p, hsa-miR-1260b, hsa-miR-3674, hsa-miR-4271, hsa-miR-665, hsa-miR-548ag, hsa-miR-588, hsa-miR-194-3p, hsa-miR-4711-5p, hsa-miR-33b-5p, hsa-miR-4716-3p, hsa-miR-4691-3p, hsa-miR-379-5p, hsa-miR-6773-5p, hsa-miR-8068,
hsa-miR-586, hsa-miR-6870-5p, hsa-miR-7851-3p, hsa-miR-6130, hsa-miR-6879-3p, hsa-miR-4796-3p, hsa-miR-5195-3p, hsa-miR-1255b-5p, hsa-miR-219b-5p, hsa-miR-30b-5p, hsa-miR-5196-5p, hsa-miR-5186, hsa-miR-7515, hsa-miR-1285-3p, hsa-miR-6823-5p, hsa-miR-6799-5p, hsa-miR-3139, hsa-miR-663a, hsa-miR-6860, hsa-miR-6129, hsa-miR-761, hsa-miR-15b-5p, hsa-miR-6779-5p, hsa-miR-1304-3p, hsa-miR-3135a,
hsa-miR-2115-5p, hsa-miR-4510, hsa-miR-6816-5p, hsa-miR-6720-5p, hsa-miR-4734, hsa-miR-338-3p, hsa-miR-4516, hsa-miR-4436a, hsa-miR-4749-5p, hsa-miR-6512-3p, hsa-miR-449b-3p, hsa-miR-6821-5p, hsa-miR-4709-5p, hsa-miR-3135b, hsa-miR-33a-5p, hsa-miR-5197-3p, hsa-miR-7977, hsa-miR-6754-5p, hsa-miR-6778-3p, hsa-miR-509-5p, hsa-miR-6722-5p, hsa-miR-6760-5p, hsa-miR-3155a, hsa-miR-6820-5p, hsa-miR-3149,
hsa-miR-7160-5p, hsa-miR-3190-5p, hsa-miR-671-5p, hsa-miR-8059, hsa-miR-186-5p, hsa-miR-484, hsa-miR-185-5p, hsa-miR-4434, hsa-miR-296-5p, hsa-miR-3199, hsa-miR-15a-5p, hsa-miR-548c-3p, hsa-miR-4270, hsa-miR-92b-5p, hsa-miR-1908-5p, hsa-miR-3937, hsa-miR-548s, hsa-miR-708-5p, hsa-miR-4481, hsa-miR-3619-5p, hsa-miR-6165, hsa-miR-153-5p, hsa-miR-6813-5p, hsa-miR-6746-3p, hsa-miR-383-3p,
hsa-miR-1264, hsa-miR-1249-5p, hsa-miR-7111-5p, hsa-miR-4771, hsa-miR-140-3p, hsa-miR-6734-5p, hsa-miR-296-3p, hsa-miR-4797-5p, hsa-miR-3661, hsa-miR-3173-3p, hsa-miR-6755-5p, hsa-miR-412-3p, hsa-miR-3155b, hsa-miR-4643, hsa-miR-6721-5p, hsa-miR-4488, hsa-miR-6509-3p, hsa-miR-1237-5p, hsa-miR-193a-3p, hsa-miR-3689b-3p, hsa-miR-3689a-3p, hsa-miR-6791-3p, hsa-miR-6828-5p, hsa-miR-6133, hsa-miR-4772-3p,
hsa-miR-6780b-5p
